Organism: Homo sapiens
Source: miEAA, TransmiR Transcription factors precursor

microRNAs (117):
hsa-mir-10396a, hsa-mir-10399, hsa-mir-12136, hsa-mir-1234, hsa-mir-1243, hsa-mir-1248, hsa-mir-1270, hsa-mir-1290, hsa-mir-1292, hsa-mir-1294, hsa-mir-1304, hsa-mir-1306, hsa-mir-130a, hsa-mir-138-1, hsa-mir-142, hsa-mir-1469, hsa-mir-148b, hsa-mir-17, hsa-mir-185, hsa-mir-186, hsa-mir-18a, hsa-mir-196b, hsa-mir-19a, hsa-mir-19b-1, hsa-mir-20a,
hsa-mir-21, hsa-mir-210, hsa-mir-2355, hsa-mir-302a, hsa-mir-302b, hsa-mir-302c, hsa-mir-302d, hsa-mir-3064, hsa-mir-30c-1, hsa-mir-30e, hsa-mir-3138, hsa-mir-3143, hsa-mir-3184, hsa-mir-3188, hsa-mir-3191, hsa-mir-3193, hsa-mir-3198-2, hsa-mir-3611, hsa-mir-3618, hsa-mir-3648-2, hsa-mir-3661, hsa-mir-367, hsa-mir-423, hsa-mir-4442, hsa-mir-4444-1,
hsa-mir-4449, hsa-mir-4485, hsa-mir-4639, hsa-mir-4646, hsa-mir-4651, hsa-mir-4695, hsa-mir-4728, hsa-mir-4738, hsa-mir-4749, hsa-mir-4750, hsa-mir-4755, hsa-mir-4793, hsa-mir-4999, hsa-mir-5047, hsa-mir-5088, hsa-mir-5188, hsa-mir-551b, hsa-mir-555, hsa-mir-578, hsa-mir-6090, hsa-mir-612, hsa-mir-6125, hsa-mir-616, hsa-mir-618, hsa-mir-632,
hsa-mir-636, hsa-mir-641, hsa-mir-6515, hsa-mir-663a, hsa-mir-6720, hsa-mir-6721, hsa-mir-6740, hsa-mir-6742, hsa-mir-6749, hsa-mir-6750, hsa-mir-6751, hsa-mir-6755, hsa-mir-6766, hsa-mir-6769a, hsa-mir-6782, hsa-mir-6791, hsa-mir-6799, hsa-mir-6800, hsa-mir-6805, hsa-mir-6816, hsa-mir-6825, hsa-mir-6827, hsa-mir-6832, hsa-mir-6833, hsa-mir-6835,
hsa-mir-6849, hsa-mir-6857, hsa-mir-6879, hsa-mir-6888, hsa-mir-6889, hsa-mir-7106, hsa-mir-7111, hsa-mir-744, hsa-mir-766, hsa-mir-7843, hsa-mir-7845, hsa-mir-7976, hsa-mir-8063, hsa-mir-8082, hsa-mir-92a-1, hsa-mir-92b, hsa-mir-939

microRNA set: CHD1
